TG(18:1(9Z)/24:1(15Z)/24:1(15Z))
Homo sapiens, Harmonizome dataset HMDB Metabolites of Enzymes

Link: http://www.hmdb.ca/metabolites/HMDB49985
Set type: metabolite
Association: protein-metabolite associations by manual literature curation
Measurement: association by literature curation

Genes (34):
APOA1, APOA4, APOA5, APOB, APOC3, APOE, CD36, CEL, CES1, CETP, CPT1A, CPT1B, CPT2, DGAT1, DGAT2, LIPA, LIPC, LIPE, LIPF, LIPG, LPL, MGLL, MOGAT1, MOGAT2, MOGAT3,
MTTP, P4HB, PLB1, PNLIP, PNLIPRP1, PNLIPRP2, PNPLA3, PNPLA4, SLC27A1
